PSMF1
Homo sapiens, miEAA, NPInter mature

microRNAs (15):
hsa-miR-29a-3p, hsa-miR-663b, hsa-miR-3173-3p, hsa-miR-100-3p, hsa-miR-526b-3p, hsa-miR-665, hsa-miR-767-3p, hsa-miR-29c-3p, hsa-miR-151a-3p, hsa-miR-671-3p, hsa-miR-615-3p, hsa-miR-29b-2-5p, hsa-miR-661, hsa-miR-375-3p, hsa-miR-1304-5p
